Organism: Gallus gallus
Source: Gene Ontology annotations
Aspect: biological process
Evidence codes: IBA biological aspect of ancestor; IEA electronic annotation

Genes annotated directly (2):
- IGF2 (insulin like growth factor 2): involved in, IBA; IEA
- IL2RA (interleukin 2 receptor subunit alpha): involved in, IBA

Genes annotated directly: involved in, IEA (5):
FADD, HHLA2, IGF1, IGFBP2, IL12B

GO term: positive regulation of activated T cell proliferation
Any process that activates or increases the rate or extent of activated T cell proliferation.
Identifier: GO:0042104
Synonyms: positive regulation of activated T lymphocyte proliferation; positive regulation of activated T-cell proliferation; positive regulation of activated T-lymphocyte proliferation; up regulation of activated T cell proliferation; up-regulation of activated T cell proliferation; upregulation of activated T cell proliferation
Parent terms: is a positive regulation of T cell proliferation; is a regulation of activated T cell proliferation
Regulates: positively regulates activated T cell proliferation
